response to light stimulus
Homo sapiens, Harmonizome dataset GO Biological Process Annotations 2015

Any process that results in a change in state or activity of a cell or an organism (in terms of movement, secretion, enzyme production, gene expression, etc.) as a result of a light stimulus, electromagnetic radiation of wavelengths classified as infrared, visible or ultraviolet light. (Gene Ontology, GO_0009416)

Link: http://amigo.geneontology.org/amigo/term/GO:0009416
Set type: biological process

Genes (324):
FBXL21P, JUND, BRAF, RDH13, MAPK9, BAX, NEDD4, USP2, MME, TTR, CNGA3, RDH12, BDNF, RDH10, SYNGAP1, DEAF1, DRD3, SCT, GUCY2F, PMAIP1, GPC5, CHEK1, GNAT1, CCAR2, AGRN,
LPL, CRHR1, AIPL1, CLOCK, PRKCA, HUS1, PNLIP, DDIAS, NOC2L, AQP1, RBM4, GPC1, GUCA1C, FNTA, ASIC2, DRD1, MECP2, CHRNB2, YY1, STK11, CASP3, AKR1C3, RBP3, RO60, LRP2,
NF1, MAPK8, TRPM1, TMEM161A, TP53INP1, REV1, CRIP1, SLC1A2, CUL4B, PTPRK, AKR1C1, KIT, OPN4, PIK3R1, C10orf90, NFATC4, GPX1, RGR, DHRS3, POLH, ABCA4, HRAS, NR2F6, PDE6B, ERCC4,
ASNS, TRPC3, H2AC25, BCL3, CLPS, RRH, CDKN2D, GNB1, HTT, DCDC2, USP28, SLC1A3, GRIN1, TH, ADRA1B, SDF4, CDS1, IVL, CACNA2D4, BCL2, ATR, DRD2, GNAT2, FEN1, RDH8,
APP, PER1, PDE6G, APOA1, PRKAA1, PDE6A, RLBP1, UNC119, ZRANB3, CABP4, DRD4, HRH2, BRCA2, HMGCS1, MC1R, PPP1R1B, CACNA1C, GRM6, NR2E3, PPID, TP63, ID2, CRY2, ATP1A3, SDR16C5,
RBM4B, ELANE, AKR1B10, ELOVL4, PDC, USF1, ERCC2, APOC3, NETO1, NMT1, APOA2, HOXA1, CACNA1F, CRTC1, ELK1, GUCY2D, LRRN4, IL12B, SDC3, SPRTN, PITPNM1, RBP2, RGS14, AKT1, ADAM2,
RCVRN, RELA, OPN3, DTL, SCARA3, NLGN3, FOXB1, AURKB, CNGA1, RGS9, BAK1, CCND1, BCO2, HYAL2, DUSP1, APBB1, KCNJ10, GPC6, PBK, OPN5, COPS3, TP53, ERCC5, OPN1SW, NMT2,
CERS1, PDE6C, APOB, EYS, TRIM32, NTRK2, PDE1B, ABL2, CDC25A, CAT, GPC2, CASP9, ERCC6, CACNB4, RHBDD1, HYAL1, UBE4B, CTNS, CDK5, PPP1CB, CNGB1, RIC8A, INO80, ATXN1, TRIAP1,
CNGA4, ATP1A2, RP1, TANC1, BEST1, RDH11, ERCC1, N4BP1, FOS, NAPEPLD, MSH6, CDKN1A, MFAP4, NRAS, GJA10, NPHP1, UBE2B, FECH, PCP2, AGRP, CIRBP, GPC3, IFT20, NPS, HMGCR,
LDLR, SAG, NPHP4, PPEF1, DDB2, DBH, HSPG2, ATP8A2, HMGN1, DYNLRB1, STRA6, RBP4, MEN1, DCUN1D3, PPP1CA, POLD1, PLEKHB1, RAD18, METAP2, RPE65, APOE, SERPINB13, SLC24A1, RDH5, GUCA1A,
GUCA1B, JUNB, XPC, ARRB1, RUVBL2, XPA, RHO, ITGB1, ERCC3, PCLAF, GPC4, MDM2, PLB1, USP47, APOC2, HIF1A, PRIMPOL, ERCC8, MAPK10, HRH1, BCO1, RBP1, GNGT2, SIRT1, PTGS2,
MAP2K7, GRIN2A, NMU, CNGB3, PPP1CC, MAP3K4, CNGA2, MSH2, AKR1C4, HYAL3, GRK1, ACTR5, SDC2, PRKCQ, EGFR, UBE2A, RGS9BP, TULP1, BRSK1, SDC1, RHNO1, USP1, MTA1, GNAT3, UVSSA,
CRY1, LRP8, UACA, TUB, MAP4K3, SDC4, AANAT, GNGT1, BHLHE40, GNB5, TP73, WRN, IL12A, PDE8B, FBXL3, LRP1, PRPH2, KRAS, METAP1, LRAT, DDB1, PML, TIPIN, MYC
